microRNA set: GALNTL5
Species: Homo sapiens
Database: miEAA, miRTarBase mature

microRNAs (1):
- hsa-miR-335-5p
